Gene set: KP-4
Species: Homo sapiens
Database: Harmonizome dataset COSMIC Cell Line Gene CNV Profiles
Description: A immortal human cell line cell that has the characteristics: Pancreatic ductal cell carcinoma. Mother cell line of KP4-1, -2, and -3. (Cell Line Ontology, CLO_0050109)
Set type: cell line
Association: gene-cell line associations by copy number variation of gene across cell lines
Measurement: copy number variation by microarray

Low copy number (19):
GABBR2, ANKS6, TGFBR1, COL15A1, GALNT12, RRBP1, BANF2, MEX3C, NBEAP1, POTEB, NF1P2, PSG6, SMAD4, DIAPH2, OR2T11, OR2T10, PSG4, LOC284344, IFNE
